Gene list: BL1681 (BUB1)
Species: Homo sapiens
Database: Harmonizome dataset NURSA Protein Complexes
Set type: protein complex
Association: protein-protein complex associations by identification of protein in complex recovered using IP-MS
Measurement: protein complex by immuno-precipitation followed by mass spectrometry

Genes (133):
LMNA, ANXA2, INF2, NPM1, HNRNPU, HSP90AB1, TOP2A, TUBB4B, SNRPA1, BUB3, FLNA, TUBA1C, IARS1, SF3B1, RPS3, HNRNPA1, RFC2, DDX17, DDX21, TUBB2A, TRIP13, RBBP7, RIF1, EEF1A2, WDR62,
CNOT1, DDX5, C4B, GTF2IRD2B, NCAPG, SF3B3, TUBA3E, ARHGAP29, PGBD2, HSPA6, DDB1, FNBP4, LARS1, MTREX, IGFBP3, PTBP1, COX4I1, SMC2, PCYT2, EPRS1, TERF2IP, NAT10, TANC2, CDC42EP4, PCBP2,
RFC3, HNRNPM, RUVBL1, PDCD10, TUBB6, RAVER1, HSPA1B, AHCYL2, NCAPH, PRKDC, TUBA1B, SULT1A3, PCDHGA7, XPO1, INTS4, DCHS1, U2AF1, HNRNPK, EXOSC10, NUMA1, SLC46A3, MATR3, DDX50, PLOD1, PUF60,
TARDBP, HSPA8, DSP, MCMDC2, ATRIP, ACTG1, HSPA9, ATR, BUB1, PTMS, KNL1, CMAS, RPRD2, VIM, RPS4Y1, HSPA2, POLE, HNRNPR, RACGAP1, CHTOP, ZNF326, RPL8, NUCLEOLIN, CLASP1, SMC4,
NOLC1, TUBB, TOP2B, RPLP0, PCBP1, NCOR1, RPL11, PGBD1, PNO1, CCAR1, HCFC1, TPR, DYNC1H1, BUB1B, COPZ1, HSPA5, IQGAP1, SPACA7, SPTBN1, EIF4A3, GTF2I, RPS27A, HSP90AA1, RPL10A, AHNAK,
MAD1L1, CDC5L, DOCK2, NCAPD2, EEF1A1, KARS1, DCD, SPTAN1
